# BMP signaling pathway

Organism: Mus musculus
Source: miEAA, miRPathDB GO Biological process mature

microRNAs (8):
- mmu-miR-125b-2-3p
- mmu-miR-133a-3p
- mmu-miR-133b-3p
- mmu-miR-148a-3p
- mmu-miR-148b-3p
- mmu-miR-152-3p
- mmu-miR-1960
- mmu-miR-201-5p
